Organism: Homo sapiens
Source: GenCC gene-disease validity submissions

Genes (1):
- RAD51C (RAD51 paralog C): moderate (autosomal recessive, Ambry Genetics); limited (autosomal recessive, ClinGen) PMID:20400963 PMID:22167183; strong (autosomal recessive, Labcorp Genetics (formerly Invitae)) PMID:20400963 PMID:20952512; strong (autosomal recessive, G2P) PMID:20400963; 1 more

Disease: Fanconi anemia complementation group O
Identifier: MONDO:0013248
